WNT8B
Homo sapiens, miEAA, miRTarBase mature

microRNAs (17):
hsa-miR-4695-5p, hsa-miR-5703, hsa-miR-4434, hsa-miR-7515, hsa-miR-3154, hsa-miR-4779, hsa-miR-6760-5p, hsa-miR-1193, hsa-miR-6770-5p, hsa-miR-6878-5p, hsa-miR-370-5p, hsa-miR-4768-3p, hsa-miR-766-5p, hsa-miR-4266, hsa-miR-7-5p, hsa-miR-4433a-3p, hsa-miR-4516
